# acid-amino acid ligase activity

Organism: Xenopus laevis
Source: Gene Ontology annotations
Aspect: molecular function
Evidence codes: IEA electronic annotation

Catalysis of the ligation of an acid to an amino acid via a carbon-nitrogen bond, with the concomitant hydrolysis of the diphosphate bond in ATP or a similar triphosphate.

Genes annotated directly (1):
- fpgs.S (folylpolyglutamate synthase S homeolog): enables, IEA

Further genes annotated to more specific terms (10):
carns1.L, gclc.L, gclc.S, gss.L, paics.L, paics.S, ppcs.L, ttl.L, ttll1.L, ttll1.S

Identifier: GO:0016881
Synonyms: peptide synthase activity
Parent terms: is a ligase activity, forming carbon-nitrogen bonds
Child terms with annotated genes: tetrahydrofolylpolyglutamate synthase activity (1); glutamate-cysteine ligase activity (2); glutathione synthase activity (1); phosphopantothenate--cysteine ligase activity (1); phosphoribosylaminoimidazolesuccinocarboxamide synthase activity (2); tubulin-tyrosine ligase activity (1); carnosine synthase activity (1); protein-glutamic acid ligase activity (2)
